neurotransmitter reuptake
Mus musculus, Gene Ontology annotations

The directed movement of neurotransmitter molecules from the extrasynaptic space into the presynaptic cytosol.

Identifier: GO:0098810
Parent terms: is a neurotransmitter uptake; is a establishment of localization in cell
Child terms with annotated genes: dopamine uptake involved in synaptic transmission (4); serotonin uptake (9); amino acid neurotransmitter reuptake (3)
Aspect: biological process
Evidence codes: EXP inferred from experiment; IDA direct assay; IMP mutant phenotype; ISO sequence orthology; NAS non-traceable author statement

Genes annotated directly (5):
- Slc1a2 (solute carrier family 1 (glial high affinity glutamate transporter), member 2): involved in, IDA (occurs in glutamatergic synapse; occurs in forebrain) PMID:25834045; IMP (occurs in glutamatergic synapse; occurs in forebrain) PMID:25834045
- Slc6a1 (solute carrier family 6 (neurotransmitter transporter, GABA), member 1): involved in, IDA (occurs in GABA-ergic synapse; occurs in hippocampal formation) PMID:12815026; IMP (occurs in GABA-ergic synapse; occurs in hippocampal formation) PMID:12815026; ISO
- Slc6a2 (solute carrier family 6 (neurotransmitter transporter, noradrenalin), member 2): involved in, IDA PMID:10769386; IMP PMID:10769386
- Slc6a4 (solute carrier family 6 (neurotransmitter transporter, serotonin), member 4): involved in, IDA PMID:9037532; IMP PMID:9037532; NAS PMID:9037532
- Slc6a5 (solute carrier family 6 (neurotransmitter transporter, glycine), member 5): involved in, EXP (occurs in glycinergic synapse; occurs in brainstem) PMID:23486948; IDA (occurs in glycinergic synapse; occurs in brainstem) PMID:23486948

Further genes annotated to more specific terms (13):
Cln8, Kcnj10, Park7, Prkn, Slc18a1, Slc18a2, Slc18a3, Slc18b1, Slc22a1, Slc22a2, Slc22a3, Slc29a4, Slc6a3
